Organism: Pseudomonas aeruginosa PAO1
Source: Gene Ontology annotations
Aspect: molecular function
Evidence codes: IBA biological aspect of ancestor; IEA electronic annotation

Genes annotated directly: enables, IBA (6):
bdlA, pilK, PA3348, wspC, PA1930, PA0175

Genes annotated directly: enables, IEA (4):
cobL, prmA, hemK, PA1678

Further genes annotated to more specific terms (5):
- PA2179 (hypothetical protein)
- ada
- pcm (protein-L-isoaspartate O-methyltransferase)
- PA3596
- ogt

GO term: protein methyltransferase activity
Catalysis of the transfer of a methyl group (CH3-) to a protein.
Identifier: GO:0008276
Synonyms: protein methylase activity
Parent terms: is a methyltransferase activity; is a catalytic activity, acting on a protein
Child terms with annotated genes: methylated-DNA-[protein]-cysteine S-methyltransferase activity (3); protein-lysine N-methyltransferase activity (1); protein-glutamine N-methyltransferase activity (3); protein carboxyl O-methyltransferase activity (4)
